GO term: tRNA guanylyltransferase activity
Species: Aspergillus nidulans FGSC A4
Database: Gene Ontology annotations
Description: Catalysis of the posttranscriptional addition of a guanyl residue to the 5' end of a tRNA molecule; observed for His tRNAs.
Identifier: GO:0008193
Parent terms: is a RNA guanylyltransferase activity; is a catalytic activity, acting on a tRNA
Aspect: molecular function
Evidence codes: IBA biological aspect of ancestor; IEA electronic annotation

Genes annotated directly (1):
- ANIA_00804 (tRNA guanylyltransferase): enables, IBA; IEA
